Organism: Danio rerio
Source: FishEnrichr library GO Biological Process 2018
Set type: genes annotated to a Gene Ontology biological process

Genes (17):
- antxr2a (ANTXR cell adhesion molecule 2a)
- bccip (BRCA2 and CDKN1A interacting protein)
- hoxb1b (homeobox B1b)
- ift88 (intraflagellar transport 88 homolog)
- nde1 (nudE neurodevelopment protein 1)
- ndel1a (nudE neurodevelopment protein 1-like 1a)
- ndel1b (nudE neurodevelopment protein 1-like 1b)
- odad3 (outer dynein arm docking complex subunit 3)
- pafah1b1a (platelet-activating factor acetylhydrolase 1b, regulatory subunit 1a)
- pafah1b1b (platelet-activating factor acetylhydrolase 1b, regulatory subunit 1b)
- prickle1a (prickle homolog 1a)
- prkci (protein kinase C, iota)
- scrib (scribble planar cell polarity protein)
- spdl1 (spindle apparatus coiled-coil protein 1)
- vangl2 (VANGL planar cell polarity protein 2)
- wnt11 (wingless-type MMTV integration site family, member 11)
- wtip (WT1 interacting protein)

Gene set: establishment of mitotic spindle orientation (GO:0000132)
